Organism: Candida parapsilosis CDC317
Source: Gene Ontology annotations
Aspect: molecular function
Evidence codes: IEA electronic annotation

Genes annotated directly (1):
- CPAR2_807780 (tRNA methyltransferase): enables, IEA

GO term: tRNA (guanosine(34)-2'-O-ribose)-methyltransferase activity
Catalysis of the reaction: guanosine(34) in tRNA + S-adenosyl-L-methionine = 2'-O-methylguanosine(34) in tRNA + H+ + S-adenosyl-L-homocysteine.
Identifier: GO:0106340
Synonyms: tRNA (guanosine(34)-2'-O)-methyltransferase activity
Parent terms: is a tRNA (guanine) methyltransferase activity
